# regulation of AMPA glutamate receptor clustering

Organism: Homo sapiens
Source: Gene Ontology annotations
Aspect: biological process
Evidence codes: IDA direct assay; IEA electronic annotation; ISS sequence or structural similarity; NAS non-traceable author statement

Any process that modulates the frequency, rate or extent of AMPA glutamate receptor clustering.

Genes annotated directly (4):
- ADAM22 (ADAM metallopeptidase domain 22): involved in, NAS PMID:26178195
- IQSEC2 (IQ motif and Sec7 domain ArfGEF 2): involved in, IDA PMID:27009485
- LGI1 (leucine rich glioma inactivated 1): involved in, NAS PMID:26178195
- SHISA6 (shisa family member 6): involved in, ISS; IEA

Shown not to apply (1):
- SHISA7 (shisa family member 7): involved in, ISS

Complexes and other annotated entities (1):
- ADAM22 (ADAM metallopeptidase domain 22): involved in, NAS PMID:26178195

Further genes annotated to more specific terms (4):
GIT1, PPFIA1, SSH1, ZDHHC2

Identifier: GO:1904717
Synonyms: regulation of alpha-amino-3-hydroxy-5-methyl-4-isoxazole propionate selective glutamate receptor clustering; regulation of AMPA receptor clustering
Parent terms: is a regulation of glutamate receptor clustering
Regulates: regulates AMPA glutamate receptor clustering
Child terms with annotated genes: positive regulation of AMPA glutamate receptor clustering (4)
